Panel: Cerebral vascular malformations
Species: Homo sapiens
Database: PanelApp Australia gene panels (green: diagnostic grade; amber: borderline; red: low evidence)
Description: This panel contains genes associated with cerebral vascular malformations, including: Vein of Galen malformation Cerebral vascular malformations Moyamoya disease Consider applying the Stroke and Aortopathy_Connective Tissue Disorders panels due to overlap in clinical features. With thanks to the Genomics England PanelApp team for the original design.
Parent terms: is a Neurology and neurodevelopmental disorders

Genes on the panel (54):
- ABCC6 (ATP binding cassette subfamily C member 6): red, (unknown; Moyamoya disease)
- ACE (angiotensin I converting enzyme): red, ({Stroke, hemorrhagic})
- ACTA2 (actin alpha 2, smooth muscle): green, (monoallelic; Multisystemic smooth muscle dysfunction syndrome,613834; Aortic aneurysm familial thoracic 6,611788)
- ACVRL1 (activin A receptor like type 1): green, (monoallelic; Telangiectasia, hereditary hemorrhagic, type 2  600376)
- ADA2 (adenosine deaminase 2): amber, (biallelic; Sneddon syndrome  182410; Polyarteritis nodosa)
- ADGRG1 (adhesion G protein-coupled receptor G1): red, (bilateral frontoparietal polymicrogyria MONDO:0011738)
- ANGPTL6 (angiopoietin like 6): green, (monoallelic; Cerebral aneurysm) PMID:29304371 PMID:33106390
- ANO1 (anoctamin 1): amber, (monoallelic; Moyamoya disease 7, MIM# 620687)
- ANTXR1 (ANTXR cell adhesion molecule 1): red, (biallelic; GAPO syndrome MONDO:0009263) PMID:24664815
- ARX (aristaless related homeobox): red, (Cerebral Malformation Disorders)
- ATR (ATR checkpoint kinase): red, (biallelic; Seckel syndrome 1  210600) PMID:12640452
- BRCC3 (BRCA1/BRCA2-containing complex subunit 3): amber, (x-linked; MoyaMoya Disease, syndromic, MONDO:0016820) PMID:21596366 PMID:33868155
- CBL (Cbl proto-oncogene): green, (monoallelic; early-onset moyamoya angiopathy; Noonan syndrome-like disorder with or without juvenile myelomonocytic leukemia, 613563) PMID:25283271 PMID:28343148
- CCM2 (CCM2 scaffold protein): green, (monoallelic; Cerebral cavernous malformations 2; Cerebral Cavernous Malformation) PMID:14624391 PMID:20301470
- CEP152 (centrosomal protein 152): red, (biallelic; Seckel syndrome 5  613823) PMID:21131973
- CEP63 (centrosomal protein 63): red, (biallelic; Seckel syndrome 6  614728) PMID:21983783
- CHD4 (chromodomain helicase DNA binding protein 4): amber, (monoallelic; Moya Moya; Sifrim-Hitz-Weiss syndrome, MIM#	617159) PMID:31474762
- CNOT3 (CCR4-NOT transcription complex subunit 3): amber, (monoallelic; Moya Moya; Intellectual developmental disorder with speech delay, autism, and dysmorphic facies, MIM#	618672) PMID:31474762
- COL3A1 (collagen type III alpha 1 chain): green, (monoallelic; Ehlers-Danlos syndrome, type IV  130050)
- COL4A1 (collagen type IV alpha 1 chain): green, (monoallelic; Angiopathy, hereditary, with nephropathy, aneurysms, and muscle cramps, MIM# 611773; Brain small vessel disease with or without ocular anomalies, MIM# 175780) PMID:27794444 PMID:25719457
- COL4A2 (collagen type IV alpha 2 chain): red, (monoallelic; Stroke, hemorrhagic MIM#614519) PMID:22209247
- CPAP (centrosome assembly and centriole elongation protein): red, (biallelic; Seckel syndrome 4  613676)
- CRB1 (crumbs cell polarity complex component 1): red, (monoallelic; Pigmented paravenous chorioretinal atrophy MIM#172870)
- CTSA (cathepsin A): red, (biallelic; galactosialidosis MONDO:0009737)
- DCX (doublecortin): red, (lissencephaly spectrum disorders MONDO:0018838)
- ENG (endoglin): green, (monoallelic; Telangiectasia, hereditary hemorrhagic, type 1 187300) PMID:15024723 PMID:20301525
- EPHB4 (EPH receptor B4): green, (monoallelic; Capillary malformation-arteriovenous malformation 2, 618196)
- FLVCR2 (FLVCR choline and putative heme transporter 2): green, (biallelic; Proliferative Vasculopathy And Hydranencephaly-Hydrocephaly Syndrome) PMID:20206334
- FOXM1 (forkhead box M1): amber, (monoallelic; Moyamoya disease MONDO:0016820) PMID:38969938
- GDF2 (growth differentiation factor 2): red, (monoallelic; Telangiectasia, hereditary hemorrhagic, type 5, MIM# 615506) PMID:23972370
- GUCY1A1 (guanylate cyclase 1 soluble subunit alpha 1): green, (biallelic; Moyamoya 6 with achalasia; Moyamoya 6 with achalasia, 615750) PMID:24581742 PMID:26777256
- HBB (hemoglobin subunit beta): amber, (biallelic; Sickle cell anemia  603903) PMID:20301551
- IRAG1 (inositol 1,4,5-triphosphate receptor associated 1): red, (unknown)
- KEL (Kell metallo-endopeptidase (Kell blood group)): red, (monoallelic; vein of Galen aneurysm, MONDO:0015196) PMID:30578106 PMID:37978175
- KRIT1 (KRIT1 ankyrin repeat containing): green, (monoallelic; Cavernous malformations of CNS and retina, 116860; Cerebral cavernous malformations-1, 116860) PMID:10508515 PMID:20301470
- LATS1 (large tumor suppressor kinase 1): red, (monoallelic; cerebral cavernous malformations MONDO:0031037) PMID:35986120
- MYH11 (myosin heavy chain 11): red, (monoallelic; Aortic aneurysm, familial thoracic 4, 132900; moyamoya-like angiopath) PMID:16444274 PMID:32081817
- NF1 (neurofibromin 1): green, (monoallelic; Moyamoya disease; Neurofibromatosis, type 1 162200) PMID:10754001
- NOS3 (nitric oxide synthase 3): amber, (biallelic; Moyamoya disease 8, MIM# 621469) PMID:36941667 PMID:37383439
- PCNT (pericentrin): green, (biallelic; Microcephalic osteodysplastic primordial dwarfism, type II 210720; Moyamoya disease) PMID:15368497 PMID:34978779
- PDCD10 (programmed cell death 10): green, (monoallelic; Cerebral Cavernous Malformations; Cerebral cavernous malformations 3) PMID:15543491 PMID:20301470
- PDGFRB (platelet derived growth factor receptor beta): green, (monoallelic; aneurysm; scoliosis)
- PIK3CA (phosphatidylinositol-4,5-bisphosphate 3-kinase catalytic subunit alpha): green, (monoallelic; Cerebral cavernous malformations 4, MIM#619538) PMID:34496175
- PKD1 (polycystin 1, transient receptor potential channel interacting): green, (both monoallelic and biallelic; Polycystic kidney disease, adult type I  173900)
- PKD2 (polycystin 2, transient receptor potential cation channel): amber, (monoallelic; Polycystic kidney disease 2  613095)
- RASA1 (RAS p21 protein activator 1): green, (monoallelic; Parkes Weber syndrome; Capillary malformation-arteriovenous malformation, 608354) PMID:14639529
- RNF213 (ring finger protein 213): green, (monoallelic; susceptibility to Moyamoya disease 2, (MIM# 607151)) PMID:21048783 PMID:28635953
- SAMHD1 (SAM and HD domain containing deoxynucleoside triphosphate triphosphohydrolase 1): green, (biallelic; Moyamoya disease) PMID:20653736 PMID:21402907
- SETD5 (SET domain containing 5): amber, (monoallelic; Moya Moya; Mental retardation, autosomal dominant 23, MIM#	615761) PMID:31474762
- SLC2A10 (solute carrier family 2 member 10): green, (biallelic; 208050; Moyamoya disease) PMID:16550171
- SMAD4 (SMAD family member 4): green, (monoallelic; Juvenile polyposis/hereditary hemorrhagic telangiectasia syndrome  175050)
- SMAD9 (SMAD family member 9): amber, (monoallelic)
- THSD1 (thrombospondin type 1 domain containing 1): amber, (monoallelic; subarachnoid hemorrhage) PMID:27895300
- YY1AP1 (YY1 associated protein 1): green, (biallelic; Grange syndrome, 602531)
